# pyrimidine-containing compound metabolic process

Organism: Drosophila melanogaster
Source: Gene Ontology annotations
Aspect: biological process
Evidence codes: IEA electronic annotation

The chemical reactions and pathways involving a pyrimidine-containing compound, i.e. any compound that contains pyrimidine or a formal derivative thereof.

Genes annotated directly (3):
- CG8360 (uncharacterized protein): involved in, IEA
- CG8353 (uncharacterized protein): involved in, IEA
- CG8349 (uncharacterized protein): involved in, IEA

Further genes annotated to more specific terms (32):
CG5418, CG6330, CG6951, r, NTPase, CG14721, Ak1, Ctps, Ts, Ack, Cmpk, su(r), nmdyn-D7, b, Dhod, CG3788, dUTPase, CG17224, r-l, ry, pyd3, CG12177, dnk, CG11158, CG9541,
CRMP, Uck, CG17896, awd, nmdyn-D6, CG5757, l(2)k01209

Identifier: GO:0072527
Synonyms: pyrimidine and derivative metabolic process; pyrimidine-containing compound metabolism
Parent terms: is a metabolic process
Child terms with annotated genes: pyrimidine nucleobase metabolic process (12); pyrimidine nucleoside metabolic process (9); pyrimidine nucleotide metabolic process (20); thiamine-containing compound metabolic process (1); pyrimidine-containing compound biosynthetic process (24); pyrimidine-containing compound catabolic process (16)
